Kosztolanyi syndrome
Homo sapiens, Enrichr library Rare Diseases AutoRIF Gene Lists

Set type: genes associated with a disease
Resource: https://amp.pharm.mssm.edu/geneshot/

Genes (27):
- MID1 (midline 1)
- SOX11 (SRY-box transcription factor 11)
- NR3C2 (nuclear receptor subfamily 3 group C member 2)
- COL15A1 (collagen type XV alpha 1 chain)
- ENOPH1 (enolase-phosphatase 1)
- ZFY (zinc finger protein Y-linked)
- SETD7 (SET domain containing 7, histone lysine methyltransferase)
- TG (thyroglobulin)
- MYCN (MYCN proto-oncogene, bHLH transcription factor)
- GAB1 (GRB2 associated binding protein 1)
- SMAD1 (SMAD family member 1)
- RECQL4 (RecQ like helicase 4)
- APOA5 (apolipoprotein A5)
- RASGEF1B (RasGEF domain family member 1B)
- PRKG2 (protein kinase cGMP-dependent 2)
- SHH (sonic hedgehog signaling molecule)
- MYC (MYC proto-oncogene, bHLH transcription factor)
- HNRNPD (heterogeneous nuclear ribonucleoprotein D)
- HHIP (hedgehog interacting protein)
- COL18A1 (collagen type XVIII alpha 1 chain)
- FOXG1 (forkhead box G1)
- ELMOD2 (ELMO domain containing 2)
- SRY (sex determining region Y)
- IL15 (interleukin 15)
- PCDH18 (protocadherin 18)
- CDKL5 (cyclin dependent kinase like 5)
- MECP2 (methyl-CpG binding protein 2)
